Compounds and their targets, DGIdb
Organism: Homo sapiens
Each line gives the genes, then the name.

LPAR3 (inhibitor; GuideToPharmacology); LPAR2 (inhibitor; GuideToPharmacology) -> H2L5186303
LPAR3 (inhibitor; GuideToPharmacology); S1PR3 (agonist; GuideToPharmacology) -> VPC12249
LPAR4 (inhibitor; GuideToPharmacology) -> [1-BROMO-(3S)-HYDROX-4-(PALMITOYLOXY)BUTYL]PHOSPHATE
LPAR5 (DTC); ENPP2 (DTC) -> (S)-CARBA CYCLIC-PHOSPHATIDIC ACID
LPAR5 (agonist; GuideToPharmacology); LPAR4 (inhibitor; GuideToPharmacology); LPAR3 (inhibitor; GuideToPharmacology) -> FARNESYL MONOPHOSPHATE
LPAR5 (inhibitor; GuideToPharmacology) -> COMPOUND 66 [PMID: 36126387]
LPAR5 (inhibitor; GuideToPharmacology) -> COMPOUND 65 [PMID: 36126387]
LPAR5 (inhibitor; GuideToPharmacology) -> AS2717638
LPAR5 (inhibitor; GuideToPharmacology) -> TCLPA5
LPL (TTD) -> IBROLIPIM
LPL (TTD, TdgClinicalTrial) -> AMT-011
LPO (TTD) -> RAXOFELAST
LPO (TTD); APP (TTD) -> T-817 MALEATE
LRRC32 (antibody; GuideToPharmacology) -> LIVMONIPLIMAB
LRRK2 (DTC) -> GSK2578215A
LRRK2 (TTD) -> Aminopyridine derivative 2
LRRK2 (TTD) -> Azaindazole derivative 4
LRRK2 (TTD) -> Bidentate ligands of Markush derivative 1
LRRK2 (TTD) -> PMID28117607-Compound-21
LRRK2 (TTD) -> PMID28117607-Compound-5
LRRK2 (TTD) -> PMID28117607-Compound-6
LRRK2 (TTD) -> Azaindazole derivative 1
LRRK2 (TTD) -> Azaindazole derivative 2
LRRK2 (TTD) -> Azaindazole derivative 3
LRRK2 (TTD) -> Fused thiophene derivative 1
LRRK2 (TTD) -> Pyrrolo-pyridazine derivative 1
LRRK2 (TTD) -> Pyrrolo-pyridine derivative 2
LRRK2 (TTD) -> Aminopyridine derivative 3
LRRK2 (TTD) -> Hydrazide derivative 3
LRRK2 (TTD) -> Hydrazide derivative 5
LRRK2 (TTD) -> Oxindole derivative 3
LRRK2 (TTD) -> PMID28117607-Compound-20
LRRK2 (TTD) -> Pyridopyrimidinone derivative 2
LRRK2 (TTD) -> Pyrrolo-pyridine derivative 1
LRRK2 (TTD) -> Pyrrolo-pyrimidine derivative 1
LRRK2 (TTD) -> Pyrrolo-pyrimidine derivative 11
LRRK2 (TTD) -> Pyrrolo-pyrimidine derivative 9
LRRK2 (TTD) -> Bidentate ligands of Markush derivative 2
LRRK2 (TTD) -> DNL151
LRRK2 (TTD) -> Hydrazide derivative 4
